Organism: Homo sapiens
Source: DisGeNET, all sources
Class: Disease or Syndrome

Score below 0.1, mostly text-mined (21):
- BATF2 (basic leucine zipper ATF-like transcription factor 2)
- POLA1 (DNA polymerase alpha 1, catalytic subunit)
- PER2 (period circadian regulator 2)
- ZMYND10 (zinc finger MYND-type containing 10)
- NAT2 (N-acetyltransferase 2)
- CSF2 (colony stimulating factor 2)
- EGF (epidermal growth factor)
- FLNA (filamin A)
- CXCL1 (C-X-C motif chemokine ligand 1)
- GSTP1 (glutathione S-transferase pi 1)
- IL3 (interleukin 3)
- IL4 (interleukin 4)
- IL10 (interleukin 10)
- IL13 (interleukin 13)
- INSRR (insulin receptor related receptor)
- LTA (lymphotoxin alpha)
- PRKCD (protein kinase C delta)
- VEGFA (vascular endothelial growth factor A)
- HPGDS (hematopoietic prostaglandin D synthase)
- FRMD7 (FERM domain containing 7)
- CCR2 (C-C motif chemokine receptor 2)

Disease: Influenza-like illness
UMLS: C0521839
